microRNA set: sperm flagellum (GO:0036126)
Species: Rattus norvegicus
Database: miEAA, GO Annotations indirect mature

microRNAs (2):
rno-miR-1-3p rno-miR-34a-5p
